Organism: Homo sapiens
Source: Enrichr library Rare Diseases GeneRIF ARCHS4 Predictions
Set type: genes associated with a disease
Resource: https://www.ncbi.nlm.nih.gov/gene/about-generif

Genes (199):
A4GALT ABLIM3 AC013461.1 ACO2 ACTN2 ADCY5 ADCY6 ADPRHL1 AFAP1L1 ALPK2 ALPK3 ANKRD1 APOBEC2 ARHGAP31 ASB2 ATP13A3 ATP2A2 BMP10 C14orf180 C1QTNF1 CACNA1C CASQ2 CAV1 CDH13 CDH5
CFL2 CHRM2 CKMT2 CLIC4 CLIC5 CMYA5 CORO6 COX6A2 CPT1B CRIP2 CSDC2 CSRP3 CTNNA3 DCAF6 DES DUSP3 EHD4 ENO3 FABP3 FBXO40 FHL2 FHOD3 FILIP1 FITM1 FYCO1
GASK1B GATA4 GPD1L GSN GYS1 HADHB HAND2 HHATL HRC HSPB2 HSPB2-C11orf52 HSPB3 HSPB6 HSPB7 HSPB8 HSPG2 HTRA3 ITGA7 ITGB1BP2 JPH2 KANK2 KIF13A KIF1C KLHL31 LAMA2
LAMB2 LAMC1 LDB3 LIMS2 LMOD2 LRRC10 LRRC14B LTBP2 MAP4 MAPKAPK2 MB MEF2A MFN2 MLIP MMP14 MRAS MYBPC3 MYH6 MYH7 MYH7B MYL3 MYL4 MYL7 MYL9 MYO18B
MYOCD MYOM1 MYOM2 MYOM3 MYOZ2 MYPN MYZAP NEBL NEK7 NEXN NFE2L1 NKX2-5 NMRK2 NPPA NPY6RP NRAP OBSCN OGDH PALLD PALM2AKAP2 PDE4DIP PDGFB PDLIM5 PERM1 PGAM2
PGM5 PKP2 PLN PLPP7 PLXND1 POPDC1 POPDC2 PPFIBP1 PPP1R12B PRKACA PRSS42P PRSS44P PTP4A3 PVR PXDNL RBM24 RHOQ ROBO4 RP11-415I12.2 RPS6KA2 RRAD RRAS RYR2 S100A1 SAMD4A
SCN5A SGCA SGCG SH3RF2 SLC25A4 SLC27A6 SLC41A1 SLC4A3 SMPX SMYD1 SNTA1 SORBS1 SORBS2 SPEG SPHKAP SRL STYXL2 SVIL SYNPO SYNPO2L TAGLN TBX20 TBX5 TCAP TECRL
THBS1 TNNC1 TNNI1 TNNI3 TNNI3K TNNT2 TNS1 TOM1L2 TPM1 TPM2 TRIM54 TRIM55 TRIM63 TRIP10 TSPAN9 TTN TUBB6 TXLNB UNC45B VWF WI2-1896O14.1 XIRP1 ZBTB47 ZNF106

Set: Congenital cardiovascular shunt
